# PMC4353731 F1

Organism: Homo sapiens
Source: Enrichr library PFOCR Pathways 2023
Set type: genes read from a pathway figure of a published paper
Resource: https://pfocr.wikipathways.org/

Genes (27):
ACVR1 ACVRL1 BGN BMP2 BMP4 BMP7 BMPR2 CCN2 COL3A1 CREBBP CXCR4 DLX5 GREM1 ID2 ID4 MMP12 MSX1 RUNX2 SERPINE1 SMAD1 SMAD2 SMAD3 SMAD4 SOSTDC1 TGFB1
TGFBR1 TIMP1

Study: PMC4353731
